vanadium ion transport
Rattus norvegicus, Gene Ontology annotations

The directed movement of vanadium (V) ions into, out of or within a cell, or between cells, by means of some agent such as a transporter or pore.

Identifier: GO:0015676
Parent terms: is a transition metal ion transport
Aspect: biological process
Evidence codes: ISO sequence orthology

Genes annotated directly (1):
- Slc11a2 (solute carrier family 11 member 2): involved in, ISO
